Organism: Homo sapiens
Source: Enrichr library Orphanet Augmented 2021
Set type: genes associated with a disease
Resource: http://www.orphadata.org/

Genes (102):
MAP1S LMF2 ABHD8 CLCN7 PGAP6 AP2A1 NCLN FAAP100 ATP13A1 SLC75A1 INTS11 SPNS1 BTBD2 FKBP8 RFNG SLC39A13 PIGQ RBM42 CSNK1G2 INTS1 PTOV1 FBXW5 CLASRP GLI4 CCDC9
PLEKHM2 ATG2A PRKCSH PCNX3 SHARPIN ZC3H3 TBC1D10B ABHD16B AMDHD2 RFX1 ARHGDIA MIB2 STARD3 GPR137 TBC1D17 ZGPAT BRAT1 ZNF787 SLC38A10 B3GAT3 CSNK1D POLRMT TSC22D4 MED25 GRINA
DCAF15 GNB2 E4F1 ZNF628 PKN1 SCYL1 NDOR1 SBNO2 SDF4 SELENOO WDR24 UBALD1 MAP2K2 CPTP TMUB1 RBCK1 PNPLA6 SYMPK TELO2 GPS1 NR1H2 ZBTB45 SCAF1 ARFGAP1 VPS9D1
TFE3 IRF2BP1 SGTA COPE ZNF865 ASPSCR1 ABCD1 FASTK GPAA1 MED16 RHOT2 HDAC10 OGFR TMEM259 PPP1R12C TP53I13 STRN4 HGS SIRT6 SH3GL1 HSF1 CAPN15 SF3A2 REXO1 FZR1
MAP3K11 ZFTRAF1

Gene set: Alveolar soft tissue sarcoma ORPHA:163699
